# ZNF778 (zinc finger protein 778)

Organism: Homo sapiens
Source: ChEA3 tissue library, retina
Content: genes co-expressed with the factor in samples of this tissue

Co-expressed genes (300):
LIG3, METTL16, SPAG9, ZNF266, MTMR4, CTC1, LRRC37B, SMAD4, KANSL1, ZNF558, CHD2, SETD6, TMEM170A, RELCH, ELP2, TNRC6A, ZCCHC14, ZNF235, SYNRG, RGL4, CEP95, GOLGA2P7, CASC3, CELF1, CASK,
NCBP3, ZKSCAN2, ZNF397, THOC1, RNMT, ZSCAN29, RPS6KB1, ZNF227, ZNF232, MED13, DCTN5, RALGAPB, RTTN, CBFA2T2, MED1, SOCS7, OGT, SSH2, ZNF532, HEATR6, ZNF417, TP53BP1, SETD5, ARIH2, ZNF594,
USP43, ZNF841, ZNF550, MIB1, RBM39, BRWD3, BAZ2A, SS18L1, PAFAH1B1, RALGAPA2, BRD2, CNOT1, PIGL, ZNF207, DDX52, MBTD1, TAOK1, NF1, CCP110, KDM2A, DYNC1LI2, ZNF286A, RPAIN, TOP3A, DCAF7,
PPM1D, COIL, LRRC37A4P, ZNF607, SMG1, MMD, ZNF846, ESCO1, SNRPGP4, DDX5, KIAA0753, SMG1P2, SMCHD1, ZFP90, PBX4, CH17-258A22.4, PANK2, CLUHP3, POLG2, ZNF137P, H1-0, SUZ12P1, LTN1, TAF1, ZNF24,
WSB1, ZNF551, ZFP30, NFATC2IP, JADE3, ILF3, STX16-NPEPL1, GREB1L, INTS6L, TTC19, CLCN5, ZNF182, RP11-420K14.6, TTC28, CHD8, ZNF160, PAXBP1, ZNF154, ZNF682, MKS1, PRKAB2, IRGQ, PRR14L, ZNF711, RP11-255H23.2,
MSL1, SUGP2, SNRNP200, TTC3, ZNF559-ZNF177, MSI2, GOLGA6L9, SON, PARP6, CCDC93, SCML2, ZNF589, ZNF507, DNAAF9, NOL4, BRD7, ZNF565, ZNF45, GABPB1, ZNF337, EPN2, ANKHD1, POLI, FBXO42, YPEL1,
RPRD1A, PHF8, ZNF320, CCDC117, FOXJ3, WSCD1, PIAS2, AP1G1, USP24, GOLGA2P10, CDK12, PIK3C3, ARK2C, TSC1, ANKFY1, GDPD1, FBXO11, ZNF699, ATAD5, ZNF559, ZNF528, RP11-15H20.8, ZIK1, DAAM1, AFG3L1P,
ZNF833P, SRSF1, ZNF609, PIAS1, RP11-242D8.3, DNMT3B, ZNF749, GRK3, SLTM, ADNP, HIP1, IGF2BP1, SRRM2, GOLGA8B, MYSM1, CTC-325H20.7, RP11-437B10.1, ZNF443, C21orf91, TGIF2, CYP2D6, HNRNPC, DDX39B, LUC7L3, USP7,
DCAF1, IST1, USP48, SMYD4, MEX3C, MIS12, PRPSAP2, THOC2, ZNF69, NINL, RBBP6, AF011889.5, OSGEP, RP11-420K14.3, ZNF587, CRKL, WASH5P, ZNF738, FNBP4, ZNF776, FAM217B, RP11-266L9.6, TTI1, MARCHF6, NBPF12,
TLK2, AMER1, PHF21A, MTNAP1, LYSMD4, ZNF567, RBM25, ZNF146, MBD1, DCAF5, RIMOC1, UBE2Q2P2, ZNF112, ZNF134, ARRB2, TBC1D26, RBBP4, KPNA1, SS18, ZNF461, NOVA2, MTMR3, ZNF343, RNF138, ZNF878,
ZNF555, ZC3H12B, AP000347.2, GSE1, CCNI, ZNF260, DRICH1, PDXDC2P, NUDT21, IPO5P1, SRSF5, LUC7L, WDR82, RPRD1B, TSTD2, IREB2, RRN3P1, ZBTB40, AP2B1, ACACA, TMEM121B, ACTR5, MKRN1, CDH20, ZNF587B,
ZNF624, CENPV, CARD8, DDX17, CWC25, LUC7L2, LL22NC03-80A10.6, UBXN7, STRIP1, ZFP1, ZNF234, RND2, CBX1, ZNF211, NR2C2, GSK3B, KLHL14, KNOP1, INTS2, NPEPPS, CSNK2A1, CSPG4P10, ZNF318, TARS3, RAB11FIP1P1
